NCI-H2087
Homo sapiens, Enrichr library DepMap WG CRISPR Screens Sanger CellLines 2019

Set type: genes whose CRISPR knockout reduces the fitness of a cancer cell line
Resource: https://depmap.org/

Genes (443):
ACACA, ACTB, ACTR8, ADAR, AHCY, AIFM1, AIRIM, AKTIP, ALG10, ALG13, AMY1B, ANGPTL5, ANKRD36, ANLN, AP1S2, AQP7, ARHGAP11A, ARID2, ARL6IP6, ASCC3, ATP5F1C, ATP5PB, ATP5PD, ATP5PO, AVPR1A,
BARD1, BCAP31, BCS1L, BDP1, BIRC6, BMP8A, BPTF, BRAP, BRAT1, BRCA1, BRD1, BRPF1, BTF3, C19orf53, CAB39, CACYBP, CAD, CAND1, CCDC12, CCDC174, CCDC6, CCDC86, CCNB1, CCNL1, CDC25B,
CDCA5, CDK12, CDK4, CELSR2, CENATAC, CEP192, CMTR1, CNOT1, CNOT2, CNTNAP3B, COA5, COG3, COIL, COQ4, COX5A, COX6A1, COX6B1, COX7C, COX8A, COXFA4, CRIPTO, CTAG1B, CTPS1, CTU1, CTU2,
CUL1, CWC25, CYCS, CYP27B1, DCP2, DDA1, DDX11, DHPS, DHX33, DMAC1, DMRTC1, DNAAF10, DNAJB6, DNAJC9, DNMT1, DOHH, DPPA3, DRD5, EAPP, EEF2KMT, EFHD2, EIF1AY, EIF4B, EIF4G1, ELP2,
EMC3, EMC7, ERGIC2, ESCO2, EXOC1, EXOSC1, FAF2, FBXO42, FDXR, FECH, FEN1, FNTB, FUBP1, FZR1, GFER, GLE1, GLRX5, GMNN, GOLT1B, GOSR1, GPHRA, GPI, GPX4, GTF2H2, GTF2H4,
GTF2IRD2B, GTF3C3, GYPE, H3C15, HCCS, HIRA, HK2, HLA-B, HNRNPM, HSP90AA1, HSP90B1, HSPA13, HUWE1, IDH3A, IDI1, IFNL2, IGF1R, IGLON5, IL6ST, ING3, INTS10, INTS13, INTS14, INTS15, INTS5,
IPO7, IPPK, IRS2, ISCA1, JAK1, KAT7, KCNJ9, KDM8, KIAA1143, KIF20A, KIFBP, KLRC2, KRT31, KRT6C, KRT8, KRT81, KRT86, KRTAP10-4, KRTAP12-4, KRTAP4-12, KRTAP4-7, KRTAP4-8, KRTAP5-8, KRTAP9-6, LAGE3,
LAMTOR2, LAMTOR4, LCE2B, LIFR, LRPPRC, LSM14A, LYRM7, MAEA, MAGEA9, MAGEA9B, MAGED4, MBTPS1, MBTPS2, MEAF6, MED1, MED12, MED29, MED8, METTL15, MMS19, MOCS3, MRGBP, MRPL17, MRPL23, MRPL35,
MRPL37, MRPL38, MRPL41, MRPL43, MRPL44, MRPL45, MRPL58, MRPL9, MRPS16, MRPS17, MRPS25, MRPS26, MRPS27, MRPS30, MRPS34, MSTO1, MTG2, NAA25, NAA38, NADK, NASP, NBAS, NCF1, NDC1, NDE1,
NDUFA10, NDUFA11, NDUFA13, NDUFA6, NDUFA9, NDUFB1, NDUFB2, NDUFB4, NDUFB6, NDUFB7, NDUFC2, NDUFS2, NDUFS5, NDUFS8, NDUFV1, NEIL2, NFRKB, NKX2-1, NMT1, NOC3L, NOL11, NOP53, NOTCH2NLA, NRAS, NSMCE2,
NSMCE3, NSMCE4A, NSRP1, NUDCD3, NUTM2F, NXF1, NXT1, OGDH, ORC3, OSBP, OXA1L, PABIR1, PAF1, PAICS, PARD3, PAXBP1, PCNT, PFN1, PGAM1, PGK1, PGP, PIK3C3, PIK3CA, PIK3R4, PKN2,
PNISR, PNKP, PNMA6A, POLR1D, POLR1E, POLR2M, POLR3D, POLRMT, POTEG, POU5F1, POU5F1B, PPAN-P2RY11, PPAT, PPIL1, PPP1CA, PPP1R15B, PPP2CA, PPRC1, PQBP1, PRAC1, PRKRA, PRP4K, PSG4, PSMD8, PSMG1,
PSMG2, PTBP1, PTDSS1, PYURF, PZP, QRSL1, RAB10, RAB1B, RAB6A, RAB7A, RALBP1, RANBP2, RBM18, RBM48, RFC1, RFPL2, RFPL4A, RGPD2, RIC1, RNASEK, RNF103-CHMP3, RNF4, RPAIN, RPL10, RPN2,
RPS19BP1, RRAGA, RRP36, RTEL1, RTTN, RUMY4, SACK1D, SART1, SCAP, SCARF1, SCGB1C1, SFSWAP, SHOC2, SLC25A38, SLC25A5, SLC33A1, SLC39A10, SNAPIN, SNRPA, SNRPC, SOD2, SPAG5, SPRR1B, SRP14, SRP72,
SSBP1, STARD7, STAT3, STIL, STX5, SUGT1, SYVN1, TAF13, TBCC, TEFM, TFAM, TFB2M, THG1L, TIMM17A, TIPARP, TM2D2, TMEM242, TMEM258, TMEM41B, TOE1, TPI1, TRAIP, TRAPPC13, TRIM37, TRIM48,
TRIM49, TRIM73, TRPM7, TSC22D2, TSEN2, TTF1, TUBA3D, TUBB4B, TUBG2, TUFM, TYRO3, UBA5, UBA6, UBC, UBE2G2, UBE2N, UBE2S, UBQLN4, UFC1, UFL1, UPK3BL1, UQCR10, UQCRB, UQCRC1, UQCRC2,
UQCRQ, URM1, USE1, USP18, USP36, USP7, USP8, UTP3, VARS2, VCX, VCX2, VHL, VPS13D, VPS35, VPS4A, VRK1, VTI1B, WBP1, WDR24, WDR55, WDR7, WDR73, WDR74, WNK1, XCL1,
XRCC2, XRCC3, YARS2, YPEL5, YWHAE, YY1, ZC3H13, ZMAT5, ZNF148, ZNF181, ZNF236, ZNF285, ZNF574, ZNF593, ZNF705D, ZNF730, ZNF85, ZRSR2
